1-alkyl-2-acetylglycerophosphocholine esterase complex
Gallus gallus, Gene Ontology annotations

An enzyme complex composed of two catalytic alpha subunits, which form a catalytic dimer, and a non-catalytic, regulatory beta subunit; the catalytic dimer may be an alpha1/alpha1 or alpha2/alpha2 homodimer, or an alpha1/alpha2 heterodimer. Modulates the action of platelet-activating factor (PAF).

Identifier: GO:0008247
Synonyms: 2-acetyl-1-alkylglycerophosphocholine esterase complex; platelet-activating factor acetylhydrolase complex
Parent terms: is a catalytic complex
Aspect: cellular component
Evidence codes: IBA biological aspect of ancestor; ISS sequence or structural similarity

Genes annotated directly (2):
- PAFAH1B1 (platelet activating factor acetylhydrolase 1b regulatory subunit 1): part of, ISS
- PAFAH1B2 (platelet activating factor acetylhydrolase 1b catalytic subunit 2): part of, IBA; ISS
